Organism: Homo sapiens
Source: Enrichr library Rummagene signatures
Set type: gene sets mined from supplementary tables of open-access papers
Resource: https://rummagene.com/

Labelled down (153):
GPRC5C, BEX2, LIN28B, ARB2A, SLC22A15, CLEC11A, MAGEA1, ASIC1, LRCH2, MUC4, ZNF329, NRGN, CHST3, SPRR2B, HCLS1, NXPH4, SLC38A2, PRKAG2, BCLAF1, BEND7, COL1A1, MAGEA9, DCAF4L2, KLHL6, EFEMP1,
MAGEA6, ADCY6, ARHGEF16, DLX2, SNCA, FN1, KCNJ11, UNC5B, CECR2, CTCFL, ACSM3, GLUD2, ESAM, MAGEA3, NAV2, PNISR, GLUD1, CCNYL2, CHRM4, APOL2, ARIH1, FERMT2, OAF, SPRR2A, CD69,
ITPR2, MS4A4E, SDC2, NNMT, TFPI, ITIH5, CCNYL1, PAX6, ENC1, SPRR2G, ACP5, MED24, ANPEP, HSD11B2, GPR3, S1PR3, SPTBN4, KCNG1, PTPRC, SP110, ALPK1, HOXC12, TLCD5, FAM43A, TFRC,
MAGEA8, FAM107B, TRAPPC14, GAL3ST1, TP53I11, CCNYL3, CEBPA, NR4A1, CD9, VSIR, ELMO1, COBL, DCAF4, NUPR1, SERPINC1, COL6A2, PRSS21, OAS3, DOCK11, NEFH, ASAP3, MAGEA11, HEY2, CD164, MAGEA2,
ACVRL1, FEV, MS4A3, ARHGDIB, SOD3, LHX3, MAGEA9B, FOXO6, PCDH10, SP6, MAGEA2B, EXOC6, BEX1, TMC7, COL6A3, PTGER1, HSPA13, MS4A4A, APOL1, MARCKS, CSTA, SETD7, LIPG, ZNF512, COL1A2,
APOE, SYK, SAMSN1, RNF144A, DLL4, VIM, SPRR2E, DCAF4L1, MAGEA12, L1CAM, SPRR2F, CYFIP2, CASZ1, TMEM92, NOSTRIN, KCNC3, RASGRP3, HAPLN2, RNASE1, SPRR2D, CCRL2, MAGEA10, SYF2, TMEM150A, KIF5A,
KLHDC7B, CLGN, MAGEA4

Set: PMC5650274-oncotarget-08-73448-s002.xlsx-Down set-Supplementary Table S1 Significant DE Genes Upon BORIS KD
Study: PMC5650274
